Disease: Hyperglycemia
Species: Homo sapiens
Database: Comparative Toxicogenomics Database
Identifier: MESH:D006943

Marker or mechanism genes (32):
- PRKCB (protein kinase C beta): PMID 17443133
- IL6 (interleukin 6): PMID 29035695
- FCGR3B (Fc gamma receptor IIIb): PMID 29035695
- ITGAM (integrin subunit alpha M): PMID 29035695
- GCK (glucokinase): PMID 18056790
- CD163 (CD163 molecule): PMID 29035695
- AGER (advanced glycosylation end-product specific receptor): PMID 24036142
- SP1 (Sp1 transcription factor): PMID 11696579
- CYP4F2 (cytochrome P450 family 4 subfamily F member 2): PMID 27568038
- PRKAR1A (protein kinase cAMP-dependent type I regulatory subunit alpha): PMID 29367455
- GPR55 (G protein-coupled receptor 55): PMID 30148676
- LEP (leptin): PMID 19716478, 21561152, 29650965, 31313498, 31483951
- INSR (insulin receptor): PMID 18056790
- CD40 (CD40 molecule): PMID 29035695
- HMGA1 (high mobility group AT-hook 1): PMID 23512162
- COL3A1 (collagen type III alpha 1 chain): PMID 20836762
- SIM1 (SIM bHLH transcription factor 1): PMID 18056790
- PTGS2 (prostaglandin-endoperoxide synthase 2): PMID 14514642
- INS (insulin): PMID 8660453, 9861226
- IRS2 (insulin receptor substrate 2): PMID 20028942, 25808216
- CCL2 (C-C motif chemokine ligand 2): PMID 29035695
- NFE2L2 (NFE2 like bZIP transcription factor 2): PMID 20086057
- HSD11B1 (hydroxysteroid 11-beta dehydrogenase 1): PMID 14697232
- A: PMID 25620042, 36977210, 37769864
- FBN1 (fibrillin 1): PMID 20836762
- GPX1 (glutathione peroxidase 1): PMID 15184668
- CNR2 (cannabinoid receptor 2): PMID 32365865
- HNF1A (HNF1 homeobox A): PMID 29753610
- INS2: PMID 18056790, 29211853
- LEPR (leptin receptor): PMID 15093691, 17065336, 19682441, 20567778, 24384915
- GCG (glucagon): PMID 18669601, 3019152
- NOS3 (nitric oxide synthase 3): PMID 11696579

Therapeutic target genes (11):
- ADIPOQ (adiponectin, C1Q and collagen domain containing): PMID 29991592
- ADM (adrenomedullin): PMID 33491863
- GCG (glucagon): PMID 18669601, 3019152
- IL7 (interleukin 7): PMID 20376352
- INS (insulin): PMID 8660453, 9861226
- INS1: PMID 26887929, 28422052, 29682576, 32554039
- NQO1 (NAD(P)H quinone dehydrogenase 1): PMID 23458895
- NUS1 (NUS1 dehydrodolichyl diphosphate synthase subunit): PMID 33812996
- PRDX4 (peroxiredoxin 4): PMID 20446767
- TERT (telomerase reverse transcriptase): PMID 39265716
- ZC3H10 (zinc finger CCCH-type containing 10): PMID 31775033
